# gene silencing by miRNA (GO:0035195)

Organism: Sus scrofa
Source: miEAA, GO Annotations mature

microRNAs (2):
- ssc-miR-92a
- ssc-miR-181a
